# 15895078-FigureS2

Organism: Homo sapiens
Source: Harmonizome dataset GeneSigDB Published Gene Signatures
Set type: PubMedID
Association: gene-PubMedID associations by PubMedID of publication reporting gene signature
Measurement: association by data aggregation

Genes (74):
- ADORA2B (adenosine A2b receptor)
- TRIB3 (tribbles pseudokinase 3)
- CAPN6 (calpain 6)
- SMS (spermine synthase)
- SIX1 (SIX homeobox 1)
- BPGM (bisphosphoglycerate mutase)
- COL6A3 (collagen type VI alpha 3 chain)
- RHOU (ras homolog family member U)
- AOC3 (amine oxidase copper containing 3)
- TSPAN6 (tetraspanin 6)
- SPARCL1 (SPARC like 1)
- GJB3 (gap junction protein beta 3)
- GSTT1 (glutathione S-transferase theta 1)
- FMO1 (flavin containing dimethylaniline monoxygenase 1)
- CDKN2C (cyclin dependent kinase inhibitor 2C)
- SNAI2 (snail family transcriptional repressor 2)
- MTHFD2 (methylenetetrahydrofolate dehydrogenase (NADP+ dependent) 2, methenyltetrahydrofolate cyclohydrolase)
- DLK1 (delta like non-canonical Notch ligand 1)
- CMBL (carboxymethylenebutenolidase homolog)
- CST3 (cystatin C)
- DKK3 (dickkopf Wnt signaling pathway inhibitor 3)
- UCK2 (uridine-cytidine kinase 2)
- BMP6 (bone morphogenetic protein 6)
- COL6A1 (collagen type VI alpha 1 chain)
- TSC22D1 (TSC22 domain family member 1)
- GLRB (glycine receptor beta)
- B3GALNT1 (beta-1,3-N-acetylgalactosaminyltransferase 1 (Globoside blood group))
- PLPP3 (phospholipid phosphatase 3)
- RAB9A (RAB9A, member RAS oncogene family)
- NNAT (neuronatin)
- EFNB2 (ephrin B2)
- POPDC3 (popeye domain cAMP effector 3)
- SESN1 (sestrin 1)
- GAS2 (growth arrest specific 2)
- CARS1 (cysteinyl-tRNA synthetase 1)
- COL4A2 (collagen type IV alpha 2 chain)
- CCN4 (cellular communication network factor 4)
- SNORD77 (small nucleolar RNA, C/D box 77)
- WNT10A (Wnt family member 10A)
- PPL (periplakin)
- PHKA2 (phosphorylase kinase regulatory subunit alpha 2)
- HLX (H2.0 like homeobox)
- NRP1 (neuropilin 1)
- IL1R1 (interleukin 1 receptor type 1)
- ITIH2 (inter-alpha-trypsin inhibitor heavy chain 2)
- TGFBI (transforming growth factor beta induced)
- GHITM (growth hormone inducible transmembrane protein)
- TMEM185A (transmembrane protein 185A)
- EPHB6 (EPH receptor B6)
- CD24 (CD24 molecule)
- THBD (thrombomodulin)
- TCF7 (transcription factor 7)
- PAX3 (paired box 3)
- RAMP2 (receptor activity modifying protein 2)
- IL6ST (interleukin 6 cytokine family signal transducer)
- PTPRF (protein tyrosine phosphatase receptor type F)
- NDN (necdin, MAGE family member)
- HSBP1 (heat shock factor binding protein 1)
- DBNL (drebrin like)
- GJA1 (gap junction protein alpha 1)
- SFRP2 (secreted frizzled related protein 2)
- LPAR1 (lysophosphatidic acid receptor 1)
- ADAM23 (ADAM metallopeptidase domain 23)
- MAPK12 (mitogen-activated protein kinase 12)
- CH25H (cholesterol 25-hydroxylase)
- EBF3 (EBF transcription factor 3)
- PRSS23 (serine protease 23)
- ENPP1 (ectonucleotide pyrophosphatase/phosphodiesterase 1)
- DDX47 (DEAD-box helicase 47)
- NMB (neuromedin B)
- CDKN2B (cyclin dependent kinase inhibitor 2B)
- COL7A1 (collagen type VII alpha 1 chain)
- FHL1 (four and a half LIM domains 1)
- MGP (matrix Gla protein)

Study: PMID:15895078
Link: http://genesigdb.org/genesigdb/signaturedetail.jsp?signatureId=15895078-FigureS2
